Organism: Mus musculus
Source: singleCellBase
Tissue: Heart

Markers, PMID 31365875 (5):
- Myh7 (myosin, heavy polypeptide 7, cardiac muscle, beta)
- Myl2 (myosin, light polypeptide 2, regulatory, cardiac, slow)
- Myl4 (myosin, light polypeptide 4)
- Tnnc1 (troponin C, cardiac/slow skeletal)
- Tnnt2 (troponin T2, cardiac)

Cell type: Myocardial, Heart
Papers: Single-Cell RNA-Seq of the Developing Cardiac Outflow Tract Reveals Convergent Development of the Vascular Smooth Muscle Cells
